# SOX14 (SRY-box transcription factor 14)

Organism: Homo sapiens
Source: ChEA3 tissue library, osteoblast
Content: genes co-expressed with the factor in samples of this tissue

Co-expressed genes (300):
RP11-630H24.3 GOLGA5P1 AC138623.1 BCRP6 DUXAP3 KRT18P43 RP11-104D21.2 RP11-191L9.5 RP11-488I4.2 RP11-507F16.1 TRAPPC2P7 TRBV7-7 AC009892.2 AC079907.1 AF228730.5 DHFRP2 RBMY1F RP11-10F11.3 RP11-393B14.2 RP11-399L7.3 RP11-463J7.3 RP11-812E19.13 RPSAP65 ELOCP12 ELOCP6
VN1R65P CTB-49A3.1 FLT1P1 HMGN2P22 LOC401913 MED13P1 MTND1P17 OR4A21P RHAG RP11-12N13.2 RP11-368M16.8 RP11-424I3.1 RPL12P5 RP11-515C16.1 UGT2B28 CYP4F44P OSBPL9P4 TRAJ42 RP11-158I3.1 OR51A8P MTCO3P20 ZNF965P TMPRSS11E TRAJ16 RP11-496B10.1
AC009541.1 MARK2P5 UBE2WP1 ADAM2 IGHV1-3 OR7A15P RAB28P1 HMX2 MTCYBP29 FRG2IP OR4A5 OR4C7P RP11-3K16.1 RP11-639F1.2 RBMY1J RP11-427E4.1 FAM30B IGLV6-57 RP11-98P2.1 CTD-2396E7.7 LL22NC03-88E1.17 GUCA2B GU182352.1 RPS23P6 RNF19BPY
MTCO2P31 OR6C64P RP1-101K10.4 RP11-134L4.2 CETN1 RP11-107P7.6 GSG1L2 PRSS29P OR5M13P BCL9P1 RP11-358D17.1 RP11-404F10.5 OR7E145P AC006326.3 TEX47 AC073476.1 RP11-759A9.2 KRT126P INSM2 AC004022.8 RP11-580P21.1 RP11-263C16.2 RP11-229C3.4 RP5-1128N12.2 RP11-247I13.6
RP11-321E2.8 RP11-321E2.9 SIGLEC22P OR4F15 DEFB105A CTD-2037K23.1 LGALS7 PKP4P1 OR4C48P RP11-432M8.9 CKS1BP7 OR2W5 GSTA9P CTD-2014B16.1 RP11-690D19.1 RPA2P2 DEFB118 RP1-249H1.3 TUBB8P4 POTEM TEX13D PRAP1 AC010412.1 AC022405.1 OR1E3
RP11-693I21.1 RPL19P18 RP11-521C20.1 CFAP141 OR2AK2 RP11-583F24.3 UGT2B27P IL23R CTB-25J19.1 ZNF648 RP11-218F4.2 OR1D3P AC055733.1 RP11-508N22.6 MTATP6P9 RP11-716D19.1 AMMECR1LP1 SSX2 RP11-603J24.7 SNX18P23 PNLIPRP2 CRYBA1 RP11-662I13.1 DEFB4B BORCS7-ASMT
CTB-70D19.1 KRTAP10-2 LYZL2 OR2T35 HNRNPH1P2 TCEAL5 SATL1 KRTAP10-12 SEMG2 RPL23AP36 RP3-344J20.3 ACTR3BP2 LCE1E AC007969.5 CICP11 HBA1 FEM1AP3 RP11-476I15.6 KRTAP4-4 LUZP6 SERPINA2 OLFM3 RP11-169D4.3 MLIP RP11-270C12.3
C7orf33 TRIM43B CH17-124M20.1 RP11-549A6.1 REM2 IGLV2-23 LHX3 CTD-2651C21.3 GAPDHP51 RP11-10G12.1 RP11-633G11.1 RP11-38C17.1 LRRC26 TARM1 MEIG1 RPS3AP47 LMX1A RP5-1055C14.6 U82671.8 HMGN2P31 RPL7P61 RP11-210H10__A.1 OR7C2 LGALS4 GPR149
FAM24A UGT1A10 SYCE1L MYT1 RPSAP14 CLK3P2 AC006335.11 AC138517.5 PRR23C CEACAMP9 SLC22A10 TAAR4P APOC3 RPS23P1 OTOL1 TRIM60 PDE6C ZNF101P1 RP11-3L10.3 RP11-134E15.2 RP11-123C21.1 IGLVIV-66-1 IL22RA2 NPM1P30 OR7E156P
C19orf81 DNAJB5P1 IGHD RP4-539M6.18 ETF1P3 CHCHD4P4 PRYP3 RPL7P1 RPS27P15 RPS24P8 KCNJ16 SMARCE1P3 AF013593.1 SNX18P14 RP11-613M5.2 PIGFP2 RP11-83J16.1 MRPL15P1 GCNT1P5 MSMB RP11-1016B18.1 OTOP2 RAB44 BNIP3P27 RP11-398J16.1
KRT18P50 TOPAZ1 RPL31P61 WNT10A LCE1C CALHM6 RP11-641C17.4 RP1-190J20.2 MTND2P8 RP11-345F18.1 RP11-33I11.3 IGLV2-5 PRR23A RPSAP67 DRD5 OR1I1 SUMO2P17 RP5-1107A17.2 RP13-726E6.2 OR4F17 PRAMEF33 ATP5MC1P4 POU2F3 RPL31P49 IGFL1
RP1-59B16.1 RP11-478C6.4 C2orf78 SLCO1B1 HNRNPA1P3 FKBP4P6 RP4-789D17.4 GNGT2 RPL17P2 B3GALT1 EEF1DP4 RP11-844G16.1 AQP4 HNRNPCP9 ADGRE1 RP11-62C3.10 PRAMEF8 AC090498.1 LRAT OR10Q2P RP11-629B11.4 GKAP1 AP001052.1 LINGO4 PDYN
